Organism: Homo sapiens
Source: miEAA, NPInter mature

microRNAs (23):
hsa-miR-3196, hsa-miR-466, hsa-miR-195-3p, hsa-miR-578, hsa-miR-3168, hsa-miR-16-1-3p, hsa-miR-628-3p, hsa-miR-148a-3p, hsa-miR-922, hsa-miR-15a-3p, hsa-miR-1185-5p, hsa-miR-3143, hsa-miR-489-3p, hsa-miR-138-2-3p, hsa-miR-590-3p, hsa-miR-452-3p, hsa-miR-497-3p, hsa-miR-16-2-3p, hsa-miR-424-3p, hsa-miR-15b-3p, hsa-miR-335-3p, hsa-miR-3180-3p, hsa-miR-3136-5p

microRNA set: HAUS3
